# GGGGAAG

Organism: Mus musculus
Source: miEAA, miRBase Seed family mature

microRNAs (1):
mmu-miR-7118-5p
